Organism: Homo sapiens
Source: Enrichr library PFOCR Pathways 2023
Set type: genes read from a pathway figure of a published paper
Resource: https://pfocr.wikipathways.org/

Genes (14):
BCL6, CCR7, CD28, CD40, CD44, CD80, CD86, CXCR5, EZR, FOXO1, GC, IFNG, IL21, KLF2

Set: PMC3792444 F1
Study: PMC3792444
